GO term: calcium ion transmembrane transport
Species: Candida dubliniensis CD36
Database: Gene Ontology annotations
Description: A process in which a calcium ion is transported from one side of a membrane to the other by means of some agent such as a transporter or pore.
Identifier: GO:0070588
Synonyms: calcium ion membrane transport; transmembrane calcium transport
Parent terms: is a calcium ion transport; is a monoatomic cation transmembrane transport
Child terms with annotated genes: calcium ion transmembrane import into cytosol (3)
Aspect: biological process
Evidence codes: IEA electronic annotation

Genes annotated directly (2):
- PMC1 (calcium-transporting ATPase): acts upstream of or within, IEA
- PMR1 (Ca(2+)/Mn(2+)-transporting P-type ATPase): acts upstream of or within, IEA

Further genes annotated to more specific terms (3):
MID1 CCH1 FLC2
